Decreased Renal Glomerular Filtration Rate MP:0005528
Mus musculus, Enrichr library MGI Mammalian Phenotype Level 4 2024

Set type: genes associated with a phenotype
Resource: http://www.informatics.jax.org/

Genes (15):
Abcg2, Adcy3, Clcnka, Col4a3, Crim1, Gata5, Hnf1a, Kcnj1, Lgmn, Ptgs2, Ptpro, REN, Sgk1, Umod, Vegfa
